Organism: Rattus norvegicus
Source: Gene Ontology annotations
Aspect: biological process
Evidence codes: IMP mutant phenotype; ISO sequence orthology

Genes annotated directly (5):
- Adam11 (ADAM metallopeptidase domain 11): involved in, ISO
- Ntrk1 (neurotrophic receptor tyrosine kinase 1): acts upstream of or within, ISO
- P2rx3 (purinergic receptor P2X 3): involved in, IMP PMID:24120766
- Scn11a (sodium voltage-gated channel alpha subunit 11): involved in, ISO
- Scn9a (sodium voltage-gated channel alpha subunit 9): involved in, IMP PMID:31550995

GO term: behavioral response to formalin induced pain
Any process that results in a change in the behaviour of an organism as a result of a formalin pain stimulus.
Identifier: GO:0061368
Parent terms: is a behavioral response to chemical pain
